Organism: Mus musculus
Source: miEAA, GO Annotations indirect mature

microRNAs (15):
mmu-miR-19b-3p mmu-miR-301b-3p mmu-miR-466f-3p mmu-miR-672-3p mmu-miR-467f mmu-miR-669c-3p mmu-miR-130b-3p mmu-miR-130a-3p mmu-miR-19a-3p mmu-miR-152-3p mmu-miR-466q mmu-miR-301a-3p mmu-miR-148b-3p mmu-miR-128-3p mmu-miR-148a-3p

microRNA set: positive regulation of heart rate involved in baroreceptor response to decreased systemic arterial blood pressure (GO:0001988)
